BHY
Homo sapiens, Harmonizome dataset COSMIC Cell Line Gene Mutation Profiles

Oral squamous cell carcinoma cell line. (BRENDA Tissue and Enzyme Source Ontology, BTO_0004588)

Set type: cell line
Association: gene-cell line associations by mutation of gene in cell line
Measurement: gene mutation by data aggregation

Genes (601):
LIG3, ADCY7, ZNF766, MAP10, BRWD3, RNF213, CCT4, KLHL10, ZNF428, KLHL11, INHA, HOXB1, KIF3C, OAS3, PKD2L1, PLEC, ITPKA, HECTD3, OPTN, CDC42EP4, CHRNG, USP6, METTL21C, ZNF546, WEE1,
MUC4, ITGB8, GAA, KIF19, NIPAL1, KRTAP5-10, FBXO16, ANK3, PILRB, CSTF2T, UNK, GON4L, IFT122, YAP1, IL17RD, NACA, AKAP13, AMOT, HMCN1, TMEM94, ADGRV1, MDC1, FASN, ANK2, SEC14L3,
BRWD1, ATP10A, CYP21A2, PCLO, MYH7, VN1R2, PAXIP1, DICER1, USH2A, ALMS1, ACER2, LMTK1, PKD1L3, FAM43A, MAP7D3, ZBTB24, SMOC1, FRG2B, FNBP4, SYNE2, CGB2, TBC1D26, RPL7L1, ITSN1, BMP7,
GPATCH8, CD248, CSMD3, HHIP, TYW3, OR14C36, PPT1, TMPRSS6, SLC36A1, LPAR4, RGS18, KIF21B, KLHL23, NLRP13, CSMD1, MYLK, SSX6P, CCDC102A, ATXN7L2, ZNF37A, TSR2, SERPINA4, DST, ASPM, SH3TC1,
NOTCH2NLA, ILDR2, PDZD2, TRIM33, R3HDM1, OR4D2, PAMR1, FSIP2, STAT5A, KCNQ2, ITGB1BP2, KCNJ14, UGCG, TRPS1, CNOT2, DNAH14, HLA-B, GBP1, CIMAP1A, CFAP65, KIAA0753, C1QTNF9, MATN4, CEP72, RRM2,
AGBL5, CPD, SLC9D1, PARP10, H2AC17, RPS6KL1, RBL1, MYO10, TMCO4, GTF2H1, GOLGA2, CDC5L, MGAT4B, MXRA5, CSPP1, WDR62, ZNF274, ZNF28, RBM3, OR1K1, SLC10A5, EHMT1, C8A, ZNF177, PVRIG,
RPL23, INKA2, CAPSL, DHRS7, ADAM21, PSG4, NPC1L1, IRX2, SLC16A1, TNFRSF8, FAM13C, ABTB2, FRAS1, NPHP4, APC, HLA-C, PROX2, PRIM2, MACF1, PPP6R1, TFIP11, TMEM177, CCDC144CP, ITPKB, ACACA,
RETSAT, DNAH11, PCNT, DVL2, ZNF559, PCED1B, MCM10, VEGFA, TP53, PLCH2, CCNJ, DSG3, FHDC1, NEB, IDO1, MUC15, MAP4K1, VWA8, DMBT1, MRGPRX3, ELFN1, PTPRT, VARS2, OASL, MRPL53,
MFSD6L, SPG11, TTN, ETFDH, APBA2, FLII, MEGF10, ATF7, IDH3A, MCU, RBM41, PTER, ARHGEF10L, POU2F2, IQCN, CDH22, AFF1, DHX16, FCHSD2, FAT1, CA9, MEP1A, FBXO11, IFNAR1, NCSTN,
ATG9A, ABCA12, ADCY6, PRAMEF10, SH3RF3, ABCA10, OPRK1, DOCK3, ULBP2, PPEF2, GRAMD1A, ZMYM5, PSMB6, TMEM176A, SLF2, ARID4A, GIMAP6, UCHL5, SLC5A9, LLGL1, ROBO2, CROCC, FAT4, LTBP2, RMI2,
GLYR1, PXDNL, BRPF3, IFIH1, ABCA13, ZSCAN5B, GALNT2, MARCKSL1, CD101, SI, GRIN2B, FOXD4, CSK, PDIA5, OR51B4, MTFR1, ATG2A, RFPL4A, GADL1, SORCS1, CMIP, SMUG1, KLF10, GPATCH1, RTN4RL2,
PGBD3, AURKA, TCN1, KMO, LAYN, MUC3B, PDE11A, ITGAL, SLC19A3, OR7C2, XKR6, NTPCR, MCM4, TRIM25, HCFC2, FRYL, PPFIA4, LAMB4, TRPM2, CTDSP2, KCNH8, CREB1, HSF4, SBF1, PARN,
ZNF548, ASPSCR1, NEDD4, OR11G2, NCR3LG1, PCDH18, WDFY4, ARHGEF11, ANPEP, RPL14, MUC5AC, KCNJ15, TNXB, RPL4, PRAMEF12, ICE2, DLL4, XRCC2, GPC6, COL1A1, ENTHD1, DCAF10, H2BW2, TSPYL6, KRTAP10-6,
ALG10B, PRMT7, MUC13, CYP2R1, FBXO41, CCDC9, RASA3, ST7, EPG5, EPB41L5, PRAMEF1, GRK3, RNF19B, PKDREJ, NSD2, CCDC43, STARD8, MMUT, ZFP36L2, PDE9A, BMAL2, SCAF1, LRCH1, KIR2DL1, NRP2,
ASB10, SREBF2, EPHA10, SPTB, MAPK8IP1, GPR50, MYH4, ANKRD31, DACT3, ZBTB4, MAK, ACOT7, CIAO3, PLD1, RASGRP4, MFN1, MYO16, KCNH6, MAP3K14, ITPR3, ZMYND11, FBL, CHRNA1, GBE1, BMS1,
RIMKLA, KIAA1210, EPHB6, ACP1, RTF2, ATP10D, CDC27, PDE6G, WEE2, SCARA3, GSG1L, PKD1L2, HACL2, FAM131A, APBB1, KRTAP5-2, VEPH1, AHCYL2, ADCK1, PRPS2, DYNC1H1, GNA15, AHNAK, TWF1, SAFB2,
XRN1, DCAF16, SLC7A5, HSPG2, PKHD1L1, OR51B2, TMEM131L, NMB, RAB6C, CSMD2, ZC3H12C, MANEAL, ZNF138, PRDM16, SYTL3, AKAP8, SFR1, TRIM10, NOX1, GLIPR1, BTBD16, HEPH, RSBN1L, SHANK2, FN1,
GRID1, ST18, PIKFYVE, ZNG1A, DNAH1, CPSF1, NCOR1, WHAMM, MFGE8, HEATR5B, ADGB, ADRB1, BMX, YTHDC1, ADAM2, EFCC1, ZNF343, MAGEA8, PCDHB13, USP24, AHNAK2, ZNF786, ROS1, WDR6, LENG9,
PDIA2, NCAPG2, VPS13C, USP37, SVEP1, LAIR2, FMN2, ZNF530, MUC5B, GJA8, ENPP2, SMAP2, TATDN3, CACNA1G, KDM7A, OR6B1, FLNA, DYRK1B, GEMIN5, ABCA2, ANAPC2, SIGLEC16, OR4M1, F12, TP53I11,
MORF4L2, CNOT12, KCNT2, PTPRM, TARBP1, ZNF256, OR1D2, OR6Q1, CDC25B, NEXMIF, MKNK1, AKAP11, KIDINS220, FSCN1, PALD1, EXTL1, RUNDC1, MAP2K2, IP6K3, ZIC1, CRLF3, KDM5D, SAMD4B, PSD, CYTH3,
ICE1, PLXND1, KRT37, PRKCH, ANKRD42, SPTBN1, RECQL, PCDHB12, GPR158, TEP1, VPS13D, ESRRA, FRMD5, MAGEB5, MFSD2A, ZDHHC11B, SCT, CHEK2, DOT1L, OBSCN, LAG3, RPS3, ANKRD36C, TRIM56, BRD1,
CCDC13, RPLP1, UNC80, THAP4, ARHGAP29, TMEM132B, BRSK1, C1QTNF7, TLR1, EXOC3L2, HCN2, PPP1R21, STK39, HELQ, ADGRE2, NADSYN1, SCN4A, CEP162, STOML3, ZNF804A, SLC7A8, TJP1, PLEKHG4B, GABRG3, MYOG,
OTOP2, CXCL1, TIMCC, EEPD1, TTF1, PRF1, GTPBP3, HRNR, COL28A1, ZNF770, ADPGK, MAMDC2, D2HGDH, ZKSCAN3, MAP2K3, REL, ETV1, HDAC10, SPECC1, CAMKMT, ZNF430, RPL5, TPCN1, ZNF136, ZNF789,
EFHD2, MGAM, KIR2DL3, SLC23A3, CECR2, DSG4, NTRK2, PKD1, KANK1, RIMKLB, ISL2, NUP205, DDX60, CDC7, UNC79, TECTA, TCF3, PPID, TNS4, COL11A1, MUC3A, PLEKHM1, RUFY1, WRN, TRADD,
ASXL2
